Organism: Homo sapiens
Source: Probes & Drugs

Targets (12):
- ADRA1A (adrenoceptor alpha 1A): cellular pActivity 5.62
- ADRA2A (adrenoceptor alpha 2A): biochemical pActivity 4.88
- CHRM1 (cholinergic receptor muscarinic 1): cellular pActivity 8.12
- CHRM2 (cholinergic receptor muscarinic 2): biochemical pActivity 7.48
- DRD1 (dopamine receptor D1): biochemical pActivity 5.62
- DRD3 (dopamine receptor D3): biochemical pActivity 5.19
- HTR1A (5-hydroxytryptamine receptor 1A): biochemical pActivity 4.63
- KCNH2 (potassium voltage-gated channel subfamily H member 2): biochemical pActivity 4.92
- OPRM1 (opioid receptor mu 1): biochemical pActivity 5.74
- SLC6A2 (solute carrier family 6 member 2): biochemical pActivity 5.36
- SLC6A3 (solute carrier family 6 member 3): biochemical pActivity 5.58
- SLC6A4 (solute carrier family 6 member 4): biochemical pActivity 6.29

Compound: QUINUPRAMINE
